Organism: Mus musculus
Source: MSigDB 2026.2.Mm, Mammalian Phenotype Ontology

Members (45):
- Lcn2 (lipocalin 2)
- Kmt2a (lysine (K)-specific methyltransferase 2A)
- Ncor2 (nuclear receptor co-repressor 2)
- Ank1 (ankyrin 1, erythroid)
- Kit (Kit proto-oncogene receptor tyrosine kinase)
- Gt(ROSA)26Sor (gene trap ROSA 26, Philippe Soriano)
- Smap1 (small ArfGAP 1)
- Ptpn6 (protein tyrosine phosphatase, non-receptor type 6)
- Tet2 (tet methylcytosine dioxygenase 2)
- Lyn (Lyn proto-oncogene, Src family tyrosine kinase)
- Klf13 (Kruppel-like transcription factor 13)
- Sh2b3 (SH2B adaptor protein 3)
- Ahsp (alpha hemoglobin stabilizing protein)
- Epo (erythropoietin)
- Tcim (transcriptional and immune response regulator)
- Spta1 (spectrin alpha, erythrocytic 1)
- Il2rb (interleukin 2 receptor, beta chain)
- Dck (deoxycytidine kinase)
- Ggct (gamma-glutamyl cyclotransferase)
- Pklr (pyruvate kinase liver and red blood cell)
- Xpo7 (exportin 7)
- Oprm1 (opioid receptor, mu 1)
- Gata2 (GATA binding protein 2)
- Jam3 (junction adhesion molecule 3)
- Arid4a (AT-rich interaction domain 4A)
- Epor (erythropoietin receptor)
- Tmpo (thymopoietin)
- Fbxo7 (F-box protein 7)
- Zfpm1 (zinc finger protein, multitype 1)
- Jak2 (Janus kinase 2)
- Prkab1 (protein kinase, AMP-activated, beta 1 non-catalytic subunit)
- Ly6a (lymphocyte antigen 6 family member A)
- Sac3d1 (SAC3 domain containing 1)
- Mir144 (microRNA 144)
- Gata1 (GATA binding protein 1)
- Ccne1 (cyclin E1)
- Tmcc2 (transmembrane and coiled-coil domains 2)
- Nmnat3 (nicotinamide nucleotide adenylyltransferase 3)
- Vhl (von Hippel-Lindau tumor suppressor)
- Med30 (mediator complex subunit 30)
- Steap3 (STEAP family member 3)
- Mir451a (microRNA 451a)
- Cebpa (CCAAT/enhancer binding protein alpha)
- Atp4a (ATPase, H+/K+ exchanging, gastric, alpha polypeptide)
- Sin3b (transcriptional regulator, SIN3B (yeast))

Set: MP_INCREASED_ERYTHROID_PROGENITOR_CELL_NUMBER
greater numbers of progenitors of the erythrocyte lineage
Exact source: MP:0003135
